benazepril pharmacodynamics pathway
Homo sapiens, Rat Genome Database Pathway Ontology annotations

The pathway of benazepril-target interaction and of the biochemical or physiological responses to drug. The drug is an ACE inhibitor used for the treatment of hypertension and also for other cardiovascular and kidney diseases. Genetic variations can cause differences in the response of the organism to the drug.

Identifier: PW:0001724
Parent terms: is a ACE inhibitor pharmacodynamics pathway; is a benazepril drug pathway
Evidence codes: EXP inferred from experiment

Genes annotated directly: EXP from SMPDB (4):
- ACE (angiotensin I converting enzyme)
- AGT (angiotensinogen)
- AGTR1 (angiotensin II receptor type 1)
- REN (renin)
